D-arabinono-1,4-lactone oxidase activity
Bos taurus, Gene Ontology annotations

Catalysis of the reaction: D-arabinono-1,4-lactone + O2 = dehydro-D-arabinono-1,4-lactone + H2O2 + H+.

Identifier: GO:0003885
Parent terms: is a oxidoreductase activity, acting on the CH-OH group of donors, oxygen as acceptor
Aspect: molecular function
Evidence codes: IEA electronic annotation

Genes annotated directly (1):
- GULO (gulonolactone (L-) oxidase): enables, IEA
